Gene group: TSC22 domain family (TSC22D)
Species: Homo sapiens
Database: HGNC gene groups
Description: The TSC22 domain family encode a group of transcriptional regulators with multifaceted roles in cellular physiology. The encoded proteins are characterized by a conserved leucine zipper domain, which facilitates protein–protein interactions essential for their function as transcriptional modulators. References: PMID:41594718.
Identifier: HGNC group 3721

Members (4):
TSC22D4, TSC22D2, TSC22D3, TSC22D1
